Set: TG(24:1(15Z)/22:2(13Z,16Z)/20:4(8Z,11Z,14Z,17Z))
Species: Homo sapiens
Database: Harmonizome dataset HMDB Metabolites of Enzymes
Link: http://www.hmdb.ca/metabolites/HMDB52248
Set type: metabolite
Association: protein-metabolite associations by manual literature curation
Measurement: association by literature curation

Genes (34):
APOA1, APOA4, APOA5, APOB, APOC3, APOE, CD36, CEL, CES1, CETP, CPT1A, CPT1B, CPT2, DGAT1, DGAT2, LIPA, LIPC, LIPE, LIPF, LIPG, LPL, MGLL, MOGAT1, MOGAT2, MOGAT3,
MTTP, P4HB, PLB1, PNLIP, PNLIPRP1, PNLIPRP2, PNPLA3, PNPLA4, SLC27A1
